Organism: Homo sapiens
Source: Harmonizome dataset HMDB Metabolites of Enzymes
Set type: metabolite
Association: protein-metabolite associations by manual literature curation
Measurement: association by literature curation

Genes (34):
APOA1, APOA4, APOA5, APOB, APOC3, APOE, CD36, CEL, CES1, CETP, CPT1A, CPT1B, CPT2, DGAT1, DGAT2, LIPA, LIPC, LIPE, LIPF, LIPG, LPL, MGLL, MOGAT1, MOGAT2, MOGAT3,
MTTP, P4HB, PLB1, PNLIP, PNLIPRP1, PNLIPRP2, PNPLA3, PNPLA4, SLC27A1

Gene set: TG(16:1(9Z)/22:5(7Z,10Z,13Z,16Z,19Z)/20:2n6)
Link: http://www.hmdb.ca/metabolites/HMDB49016
